Gene set: MP:0001129 impaired ovarian folliculogenesis
Species: Mus musculus
Database: Enrichr library MGI Mammalian Phenotype 2017
Set type: genes associated with a phenotype

Genes (37):
- Fancl (Fanconi anemia, complementation group L)
- Fancc (Fanconi anemia, complementation group C)
- Tbpl2 (TATA box binding protein like 2)
- Irs2 (insulin receptor substrate 2)
- Gnrhr (gonadotropin releasing hormone receptor)
- Gja1 (gap junction protein, alpha 1)
- Foxo3 (forkhead box O3)
- Foxl2 (forkhead box L2)
- Il33 (interleukin 33)
- Safb (scaffold attachment factor B)
- Lats1 (large tumor suppressor)
- Nobox (NOBOX oogenesis homeobox)
- Kit (Kit proto-oncogene receptor tyrosine kinase)
- Spo11 (SPO11 initiator of meiotic double stranded breaks)
- Taf4b (TATA-box binding protein associated factor 4b)
- Foxc1 (forkhead box C1)
- Ntrk2 (neurotrophic tyrosine kinase, receptor, type 2)
- Fshr (follicle stimulating hormone receptor)
- CCDC169-SOHLH2
- Ybx2 (Y box protein 2)
- Gja4 (gap junction protein, alpha 4)
- Cebpb (CCAAT/enhancer binding protein beta)
- Trip13 (thyroid hormone receptor interactor 13)
- Cyp19a1 (cytochrome P450, family 19, subfamily a, polypeptide 1)
- Nhlh2 (nescient helix loop helix 2)
- Kitl (kit ligand)
- Esr1 (estrogen receptor 1 (alpha))
- Hmmr (hyaluronan mediated motility receptor (RHAMM))
- Lfng (LFNG O-fucosylpeptide 3-beta-N-acetylglucosaminyltransferase)
- Sod1 (superoxide dismutase 1, soluble)
- Ghr (growth hormone receptor)
- Fads2 (fatty acid desaturase 2)
- Bmp15 (bone morphogenetic protein 15)
- Cga (glycoprotein hormones, alpha subunit)
- Lhcgr (luteinizing hormone/choriogonadotropin receptor)
- Fshb (follicle stimulating hormone beta)
- Gnrh1 (gonadotropin releasing hormone 1)
